Organism: Homo sapiens
Source: Harmonizome dataset Pathway Commons Protein-Protein Interactions
Set type: interacting protein
Association: protein-protein associations from low-throughput or high-throughput protein-protein interaction data
Measurement: association by data aggregation

Genes (10):
CCL22 ELAVL1 GCLM MAX MYC NRF1 PAXIP1 PPID TAF1 UBC

Set: GCLC
glutamate-cysteine ligase, catalytic subunit. Glutamate-cysteine ligase, also known as gamma-glutamylcysteine synthetase is the first rate-limiting enzyme of glutathione synthesis. The enzyme consists of two subunits, a heavy catalytic subunit and a light regulatory subunit. This locus encodes the catalytic subunit, while the regulatory subunit is derived from a different gene located on chromosome 1p22-p21. Mutations at this locus have been associated with hemolytic anemia due to deficiency of gamma-glutamylcysteine synthetase and susceptibility to myocardial infarction.[provided by RefSeq, Oct 2010] (NCBI Entrez Gene Database, 2729)
Link: http://www.ncbi.nlm.nih.gov/gene/2729
